# hsa-miR-877-5p (part 2 of 2)

Organism: Homo sapiens
Source: DIANA-TarBase v9

Targets supported by PAR-CLIP, continued:
MYCBP2, SPIN1, ORC2, FKBP1A, SEC22C, CTBS, DVL2, GCLC, ZSCAN25, MBOAT7, NFE2L2, PDXK, FAM8A1, URB2, ITPR1, KANK2, ZDHHC3, PARP6, MLX, RPS29, CDC42SE2, CBFA2T3, NTM, P3H2, CASKIN2,
ACSL3, SIPA1L1, RCL1, RHBDD1, AP1M1, HMGXB3, CEP89, PPP1R3B, ADAMTS20, RGMA, ITPRIP, RFX1, DLG4, BCORL1, ELP3, PCYOX1, TXN, GOSR2, CNN3, DDIT3, HMCES, RPF2, TENT2, LRFN1, TRIM68,
PGAP1, CD200R1, PCDHGA12, SLC68A1, MEF2C, BAZ2B, CLK1, PRDM16, WSB2, NAP1L4, WASHC5, EIF4EBP2, TUT4, TMEM79, TKT, PNPLA6, APOO, EIF3B, ZNF280B, TOMM20, SNRPD1, GRAMD1A, GIGYF2, PPP1R9B, ARHGAP29,
ETV6, EMC9, E2F6, CDC25A, ZNF281, NUFIP2, FSCN3, REL, CSNK1G3, EFNA3, MIDN, SH3PXD2A, CARHSP1, TNS3, SMG5, SEC23B, VPS4A, RUSF1, CLK3, TNKS2, WDR76, SEPHS1, PTPRE, CYB5R3, PREP,
EEA1, GTF3A, ACTB, H2BC17, FBXL4, BAG3, EIF3F, GPBP1L1, DCAF1, EARS2, GUCY1A1, IQCB1, PRKCSH, SASS6, PLXNB1, SIPA1L3, NR2C2, TIMM23, FSCN1, ERI1, PRMT2IP, CWC22, NUAK1, NEBL, ZNF827,
ZSWIM8, TRDMT1, METTL6, NISCH, ETAA1, CHP1, HGH1, MANBA, BRD7, WBP2, IFNLR1, BCR, ZFP91, CHAC1, LRP6, MRPL3, HOXC13, HNRNPC, COPS7A, SSTR2, MPP7, VWA5B2, LNX2, PPP2R5A, NAGA,
CEP85, CCP110, RNF115, CENPQ, TET2, PLPPR2, ARHGAP11A, ZNF84, SOCS3, RIF1, BRD3, PAICS, PSME4, UPP1, PFN1, BUB1, SIK2, DKC1, UGT2B4, DDI2, SYNGAP1, SKP2, NCAPG2, LIG1, NPM1,
ALG12, B2M, RIN2, PPP1R12C, HOXA11, SACK1D, CBX6, EP300, TFRC, BLM, USP32, KCNK5, TRERF1, PSMF1, INTS8, GTF2E2, C1orf226, CAPRIN1, FBXO46, COPS2, DPH1, CUL4A, RAB11A, ASF1B, SART3,
RAPGEF2, ZNF557, FLNB, ITGB1, NCOA3, LUC7L2, PIGB, ATP13A2, SMARCA4, TRAPPC13, NBEAL2, B4GALNT4, CTSF, PGM2L1, ZWINT, CEP97, ANPEP, KLHL24, PRKAR2A, RFK, DACH1, BRI3, MBD3, EEF2K, ENSG00000258881,
RAP1GAP2, CLUH, SLC9A1, MTF2, SGMS2, MYDGF, ADAP1, KLHL20, B4GALNT1, G6PD, ADCK2, ATXN7-1, TMEM9B, CLIC4, NEU3, PRC1, CUTC, TRIP12, NT5C3B, KLHL11, RAB2A, TRMT1, ALS2, ZNF85, PURA,
SLC19A2, OS9, GLUD1, QKI, TRAK1, MFSD12, PGM2, TAF5L, ENTPD4, PIP4K2A, NHLRC2, GPER1, DZIP1L, SEMA3C, JUP, ZFPM1, CASZ1, NECAP1, TOP2B, RECK, NTN1, TNPO1, CTTNBP2NL, MED28, CREBBP,
ASCC3, MTAP, UMAD1, OCLN, INTS3, INPP1, EML4, OGDH, KCNH6, TRIM23, FAM168A, USP3, MX2, CCND1, PYURF, ZBTB4, LRRC8D, DPY19L4, MTREX, CD4, TADA2B, DHX16, CACUL1, POGK, KRTCAP2,
HERPUD2, PPT1, ARRB1, ZC3H14, NR2F2, GNG5, AIFM1, BNIP2, NAA25, TWF1, SLC16A3, TRAIP, SEMA7A, ASB1, SMTN, SLC39A10, MTSS2, PTPN1, ZXDC, NPDC1, TSC22D3, DCAF6, BCL9, SAR1A, WNT7B,
AMOTL1, MAPRE1, MON1B, BTG1, MSI1, DCAF17, WDR19, NOC4L, MIDEAS, ARL6IP4, CRACD, TICRR, TMEM164, PSG2, ABHD13, CR2, CDK16, CCT8L2, ATG2A, GINS3, ARID3A, NFE2L1, ETV3, ARLN, TM9SF4,
MAP2K3, C11orf68, MTR, ZNF14, SEH1L, CENPN, AP2B1, PGD, ZMAT5, ZCCHC2, ZMYND8, ZNF486, LIN28B, USP27X, VRK3, UBR3, RAB3IP, SLC39A14, RRP36, NQO2, GPAT4, PHLDB1, BDH1, ELOVL1, BTF3L4,
AP1B1, RNF141, PRRG1, ENSG00000204422, DGCR2, UBE2R2, MAP4, MYO6, MOV10, CAVIN1, BACH1, DNPH1, SLF1, TNFAIP2, DNAJB2, C2orf69, GALNT10, ZDHHC17, FHOD1, ZFTA, RSF1, ZBED5, NEO1, ZNF777, PRDM15,
HBP1, SEC61A2, DUSP23, SEL1L, MDH2, VEZF1, MEAF6, WDR11, YTHDC1, FGD6, KCTD13, GTF2A1, TULP4, TMEM237, EDEM1, RPL32, PPIL2, UACA, NABP1, DAXX, BEND7, TRAPPC1, ZNF706, FADS2, RRM1,
SLC3A2, XIAP, CPA4, PSMD3, MAZ, SP3, VOPP1, SNRPA, ZBTB10, FCGBP, MAST1, C1QL1, STARD4, ZNF335, CDCA2, PLEK, SLC45A3, CD2BP2, STRIP1, RPTOR, GJB4, CHD2, PLEC, ATP2B4, GFAP,
FOXP1, CNOT12, ZBTB40, CCDC85C, MAPKAPK3, APH1A, VCL, PRKAG1, RDH11, IPO7, SLC33A1, COX7A2L, LAMA5, ANXA7, KIF1A, RBM7, DNAJC6, GOLGA1, KRT8, SLC39A3, IMP3, ITSN1, STIP1, PITPNA, KCNN4,
NFIB, ASAP2, KCTD17, AGL, RGP1, WDR26, CMTM4, ABHD17B, ZMYM3, GGACT, SLFN5, ATP11B, FLVCR1, MYO19, ENSG00000255730, NCBP1, PRDM1, STRN, ZNF207, CILP2, RUNX1, ZNF17, CBLB, GTF2E1, NELFCD,
NDUFV3, MAFK, RICTOR, HCFC1, QARS1, ASCC2, MSN, SYNE1, MTMR6, ANO6, CAMK4, CEP104, DUSP1, VIRMA, MIER3, CPSF7, FOSB, YIPF6, ZNF22, TRIM35, MPZL3, SCRN1, ZNF462, ATXN1L, PCMTD2,
ZNF253, VAT1, ENSG00000286268, CXCR4, ABCC5, NYAP1, GABRD, ADIPOR1, KBTBD7, SREK1IP1, MKI67, ZMYM6, ETS1, SPHK2, WDR55, HPS5, HIF1AN, SF1, ZC3H7A, ELMOD2, ACOT7, ZXDB, DIPK2A, ZZEF1, DTX2,
GANAB, CHD3, USB1, RIC1, MKKS, TFAP2C, ZMIZ2, SCAF1, NUB1, DEDD, WBP1L, RANBP10, USP28, PROSER3, KIDINS220, OXA1L, FAM53B, GLCE, DNAI3, MOB3B, PTDSS2, ATP11A, SYPL1, MARCHF8, EFCAB12,
DPH7, UBE3C, RBBP6, IQSEC2, UBE3A, C1orf210, PIK3C3, MID1, SLC7A11, NFATC2IP, MTA2, ATF6, FOXD4, ABR, PAFAH1B2, DENND4B, TMTC2, SNX3, KHDRBS1, TACSTD2, TTBK2, FLYWCH1, GULP1, NEURL4, NUDT3,
KLHDC4, AR, RBM12B, RIT1, SLC37A4, CRY1, PTCH1, PLEKHB1, GLYR1, ATL2, FBXO5, SRRM2, GPN2, FBXL18, KDM5C, CARM1, SSR1, RFC3, KLHL42, TCP1, SON, SRGAP2, CREBRF, VASP, RAB3B,
GTPBP10, CD164, PANK4, BTBD2, EIF3I, ARHGEF5, NUCB2, TTLL12, PPM1D, SMARCD2, CSF1, TRIO, KLHL9, NSD3, PCDH7, DSCC1, SEMA6A, BAIAP2L1, ZNF518B, ZDHHC8, INTS2, RHBDD3, STAT3, ZNF516, ARPP19,
DBT, DIAPH3, SPRY4, SLC38A5, TMEM168, KCTD20, IGSF8, MYPOP, NUP107, NEUROG2, PTCD3, MDC1, FEM1A, CCNI, GEMIN8, SLC45A4, CD81, CUL7, PNP, TRIM22, BLTP3A, SIMC1, MLH1, SRSF8, RTCB,
FUT1, NCKAP5L, PHACTR2, CMTR2, SH3YL1, CDS2, AUP1, RASA2, VEZT, KLF13, SMNDC1, ABCC1, DDX21, ISOC2, RAB5IF, ANKRD11, GARRE1, RALGPS2, GMPPA, OSMR, KIN, ZNF138, STK24, POLR3C, RORA,
MED20, SLC25A36, FNDC3A, ZNF250, CDR2, PPP2R1B, ATG13, PAG1, PSMC3, TBC1D24, ILK, NUP214, DSG2, SLC38A2, AEBP2, IER5, CCNDBP1, CBFA2T2, PLEKHG4, SUCLA2, POLR1F, RBM14, FABP3, TACC3, HNRNPR,
HAT1, PLXNB2, GTF3C3, TIGAR, NDST2, ITM2C, GATA6, ITGA5, CD84, TMED7, TRAPPC6B, SYP, KIF20B, SHCBP1, PPM1A, TOPORS, LPCAT3, CBX5, SMAD4, FZD4, KDM5B, STC2, CTNNA1, GTF2IRD1, ELL2,
RTN4, RAB3IL1, TMUB2, SOCS4, LIN54, LRRC8B, ANP32E, ST7, ADD1, MRE11, IQSEC1, SRC, EDN1, ZFAT, AP2A1, KIAA1191, CWC25, BCL10, CNOT8, LCMT1, HJURP, AAK1, ZNF700, ENSG00000254692, ENY2,
UTP14A, ZNF875, PAPOLG, SIX4, REEP5, IFRD2, FKBP11, POLD2, APBA1, NFAT5, BTN2A2, HIC1, ZNF337, CALCOCO2, RPA1, S100A16, PRKD2, NEIL3, TMEM179B, JOSD1, TIRAP, FBXL3, PALM2AKAP2, OSTM1, TMEM234,
STK4, DCAF7, C1RL, RNF38, CNOT4, UBTD2, SMG9, TARDBP, PLEKHG2, BACH2, CYBRD1, KSR2, INPP5J, TMX3, NCOA6, NSD2, ETF1, IL17RA, HIPK3, ATF5, LRIF1, CLPX, MSANTD4, KITLG, UBTD1,
UBE2A, MATR3, ATP1A1, SLC25A12, TMEM25, APLP2, TIAM2, RUFY2, FAM131A, CKB, STXBP5, POGLUT3, NAF1, PRODH, EIF3C, NUP35, E2F3, MARVELD2, NR4A1, TMEFF2, FBXL19, CTC1, PTPN2, HS6ST2, HBS1L,
USP2, MRPL30, TOR1AIP2, VPS18, METTL21A, ZNF431, SCAP, CAPRIN2, E2F7, PIAS2, RAB7A, RALBP1, BRIP1, KNL1, TRAK2, ECSIT, BICD1, PHKA2, PDGFRB, WAPL, S100A10, KIRREL1, FHDC1, TMEM217, ALG8,
NAA60, POMK, ANKRD40, GGA2, LASP1, EGR3, ATF1, WNK2, VMA12, SLC12A7, RUNX3, DNAAF5, NDUFAF5, RDX, SPSB3, MAP4K3, SLC25A19, PACC1, TP53BP1, FHIP2A, SSBP1, SH3GL1, MGA, RXRB, TBC1D20,
NDUFB9, SLMAP, MC1R, PXDC1, CPSF4, CYP51A1, PIAS4, PPARGC1A, GPR137, XRCC6, MTCL2, ANKRD54, DMTF1, SRSF7, TEAD1, RTN4RL2, MEGF9, ANKEF1, GOT2, GLS, PGF, CACNB1, CNTNAP1, ODC1, SEPTIN8,
CAMKK2, STEAP3, ZNF708, TOM1L1, CHD9, IPO11, RABGAP1L, GAR1, SRPK1, SPATA2, SPAG5, ARHGAP32, TLE2, RNF14, BMP2K, ICE2, ASIC1, SLC25A25, SEMA4C, CHCHD10, CNBP, MLEC, MTURN, RSAD2, LUC7L3,
MSX2, WDR82, SLC25A38, ABLIM3, ANKRD46, COG8, RNF168, ZNF696, UBE2Z, ATAD2, SPIDR, CYP2S1, MAP3K5, ZNF302, CDC5L, ARAP3, MTM1, EMC1, CIC, GATC, ZNF548, MCL1, SRRM1, FOCAD, TMEM109,
PIK3CB, SCAMP3, BTN3A3, PSMD11, KLHL13, BAHD1, GBA1, GPR153, CSNK1G1, TADA2A, MAPK7, CELSR1, CBX8, HS3ST1, RPL6, ARHGDIA, TMEM43, RNF212, MACROD2, DDX18, ZNF444, MGAT4B, MRPS18A, FAM204A, CUX1,
LITAFD, ASPM, ARL14EPL, EIF2AK1, MAGEA11, SUCO, G6PC3, KLHL21, SLC16A1, ZNF473, ZBED10P, ERCC1, AARS1, EFTUD2, ADAM15, DCHS1, GOLGB1, CTNND1, DIAPH2, JAG1, SENP2, OXSM, AHNAK2, GALNT3, LRRC8C,
CDC42EP1, MARCHF5, IFI44L, NKX1-2, NR1D2, CA5B, FSBP, EIF4G1, SLC39A9, ENSG00000282988, MFN2, RTL10, KCTD7, SUPT4H1, IDH3A, YAP1, CHCHD1, TMEM214, ZNF317, VPS39, SAP30BP, RIC8A, DNAJA2, RNPEPL1, BAP1,
RFNG, BCL9L, PTBP3, DDHD1, ZDBF2, NCS1, TMCC1, EEF1AKMT3, WNT3A, ANO10, FKBP8, GLO1, COL1A1, PTPN14, VPS26C, MAN1B1, HLA-DPB1, RPS23, SLC23A2, DBNDD2, PSPC1, DDX23, LAMTOR1, ADCY9, EIF4ENIF1,
LINGO1, RNMT, TTC9, UCK2, NBAS, TAF1, TTYH2, DGKD, UBL4A, USP42, FBLN1, AGO1, CMAS, MEST, BTG2, CSNK2A2, IGFBP4, RAD1, RTL8A, CDCP1, TRUB1, TIPARP, RPL34, CDC42EP2, COPS4,
LCLAT1, AHNAK, EPAS1, TPST2, SPTLC2, E2F4, RELB, FNBP4, CLMN, NCEH1, GRB7, RCBTB1, MGAT5B, TMBIM6, SLC41A2, GRN, ABCD4, SDC4, ASF1A, AEN, DNAJC24, SZT2, TNK2, LY86, IP6K1,
EHD4, PSMG4, PLLP, RNF167, ZFP1, TOR4A, FERRY3, NBDY, AKT1S1, SACK1H, PHLDA1, PABPC4L, TP53, SLC35B2, PPP1R13L, FIGN, MSI2, TLCD3B, NR6A1, NUP205, NFKBIB, TRIM38, GPD2, TENT5C, IKZF5,
BBX, SAT2, SPIN4, LTV1, MAPKAPK2, RAD21, ABCA3, SEC31A, MYO1D, SNX19, DDIT4, PRDM2, SMIM12, SUPT7L, DMXL1, GMFB, SAMD4B, FAM193B, DNAJC27, RNF217, BOD1L1, THRA, CCSAP, ZBTB22, FBXL20,
NSMCE4A, LOXL3, MECP2, ZNF544, FCHSD2, GPR108, PRR36, MTERF1, MED1, NME4, TEF, RANBP3, HOMEZ, PPT2, APOOL, RNF181, TMEM245, MON2, CIB1, BAK1, WDR1, SYBU, POFUT3, THOC2, SLC31A2,
SORT1, POLR3A, MCM4, ZNF100, POLDIP2, ATP2B1, PYGO2, USP45, BCAR3, TAF9B, SCAMP2, ZBED3, SCML1, ROBO1, SLCO2A1, PNPO, PLCD3, CHUK, AMPD2, SPART, CANT1, STAM, UBE2D3, TNFRSF10D, ZBTB21,
USP54, NCAPH, EIF5, THADA, RAB2B, KCNQ2, PLXNA3, C8orf82, RRN3, LRRC59, DDX56, PHC3, TMEM33, HARS1, ASNSD1, TMUB1, F11R, SRSF5, MED21, PLD3, KDELR1, LIAT1, C1orf216, CREBL2, RXRA,
NACA, CCNL1, RRP9, ZNF48, TUFT1, RPLP0, GFPT1, ZNF267, KIF4A, GALK2, TLE5, KDM4A, ALDH1A3, SMAP1, PAPOLA, ZNF574, ABCE1, OSBPL11, TRMT6, HLTF, ZNRF1, GAREM1, B4GALT2, KRR1, PPIP5K2,
DPYSL2, MBD1, DNMT1, HOXA5, VPS37C, ATXN7L3, RBMS2, MARCKSL1, PNPLA2, SLC1A4, PIGS, CERS5, OVOL1, TRMT61A, TMX1, PLPP3, MTPAP, ILF3, SETD4, TSLIG2, B4GALT1, SGTA, NKD1, FOXRED2, NEDD4,
DCAF16, GET1, DGKG, ZNF724, SPIRE2, RPL38, GMIP, VBP1, MARCHF2, MAP3K14, CYB5R1, EIF1AD, KYNU, MDH1, TMEM151A, WASF2, MYC, MDM2, CEP44, LARS1, FAM161A, LARP1B, HCLS1, BACE2, TNFAIP1,
SIN3A, ZFP41, SYN2, TTLL4, MAP2K7, MRTO4, ST6GALNAC6, LYL1, DYNC1H1, MAPKBP1, UBB, PURB, TMED8, FBXO11, JRK, FBXO28, IDS, RPN2, ZMPSTE24, PSMD14, UNC13C, OSER1, SAFB, ARHGAP39, KDELR3,
SLC38A7, CLTB, IBA57, LTBP4, RAD50, CLASP2, ZBTB42, FKBP5, KLHL8, QTRT2, FCF1, CTPS1, ZNF805, RAB4A, HDAC10, EDRF1, SETD7, SAT1, PLAUR, EIF3L, ZNF791, PUS3, TMEM50A, SLC17A9, C1QBP,
DHX40, SLC1A5, SSU72, EIF1B, TSC22D2, MDM4, AAR2, LRWD1, AZI2, PALM, ZNF675, EPHB3, ZNF609, SEPTIN3, BUB1B, BAHCC1, KMT2E, ARHGAP35, DENND5A, GSE1, PAFAH1B1, DPP3, AAAS, TM2D2, NIBAN1,
ZNF526, TOP2A, LILRB1, CCNE2, SMYD5, UNKL, MOB3A, STK17B, ZZZ3, CDK12, BMPR1A, CCNT1, MRPS27, H2BC21, CAPZB, CACTIN, TCF25, DSN1, KDM6B, LAMP2, DHX29, FZD6, TAF7, PTMA, AK2,
ZNF638, MAPDA, TMEM161A, CCDC43, SEMA4B, LRRC47, PBK, UBIAD1, ERBIN, ROGDI, NUMB, STARD5, GTSF1, G3BP1, MEGF8, MBIP, PIM2, SLC41A1, CDAN1, RBBP5, NOL9, UNC13B, HYCC1, RAD18, GPR107,
MN1, C2orf42, SHANK1, PROSER1, SRPRA, ZNF730, SF3B3, APTX, TSEN2, FIP1L1, CYFIP2, DYNLL1, MCM3, RPS6KA1, RLIG1, TSPAN31, ATP9A, DDX51, MRPS2, ABHD14B, RANGAP1, GNAI2, PHLDA2, HOXC11, VEGFB,
SUN2, CRTC2, SEMA4D, OPA3, HIPK2, RHOT1, TNRC6C, ACE, GOPC, ZNF687, NCAPD2, TTI1, PGM1, KLHDC3, HRH1, PBX3, SDR42E1, ZDHHC18, SSX2IP, TLN1, KLF6, ZCCHC3, SECISBP2L, PYGO1, KTI12,
KCNK1, ZNF493, ALDH3A2, PHLDB2, SIDT2, DNAJB4, CD46, HCFC2, FASTKD5, SNX8, FLII, NME6, PLCB3, OXTR, PUS7, SMIM13, SOS2, NSMF, RALGAPB, ATF6B, SYNPO, MINK1, EGFR, TK2, DNASE2,
NEMF, CCDC106, AHCYL2, CD44, DCUN1D3, WWP2, EIF4B, MRPL49, MEX3C, CPOX, CSRNP2, SNX27, MARS1, PSAT1, SUFU, VANGL2, AP5B1, CYTH3, SMURF1, KIF11, TFAP4, GTPBP2, PPRC1, STX6, NOC3L,
CHI3L2, TWIST1, COQ4, FAM91A1, PITPNM1, CDC27, ZNF626, CNOT9, TRA2B, TBKBP1, XPO5, MELTF, BNIP3, MRPL35, ZNF891, DMD, TRPM4, MRPS34, NET1, GALR2, ZNF430, RB1CC1, TXNL4B, RNPS1, TAGLN2,
LDLR, VMA22, WDFY3, RBM38, ARID3B, ZNF107, C11orf58, FUBP3, HDAC3, SGF29, CD37, NCBP3, ERCC6L2, LYST, SRSF4, PPP4R3A, AP3S1, LRP1, PPIF, KLHL36, TUBA1A, EIF2AK2, ARPC4, ADGRE2, CUL3,
CDKN1A, TAF2, ONECUT2, SNX30, KIAA1549, THOC3, CIRSR, SRSF9, CCDC50, GTPBP3, RELT, HMGCS1, SAP30L, ERC1, ZNF347, PRTG, BRK1, TMEM60, SLC35F3, IDE, MTHFD2, TRIM11, PHF8, PLCE1, KLHDC10,
INPP5K, SPIRE1, CASC3, NAT10, TIA1, ERRFI1, CELSR2, MTMR3, STK40, LMBR1L, FASN, RPRD1A, OVGP1, HACD4, PPARA, WDTC1, MED24, STK38, UBXN8, CCDC93, FBXO41, ABCA2, CERK, CYP4F11, SAMD8,
PRAG1, DCP2, DHRS13, VPS26B, NDST1, EPHB4, COA1, TRIP11, NRAS, HVCN1, TXLNA, JUNB, TERF2, KIF20A, BSX, HSPA13, THBD, ACTG1, GAN, RAB11B, METRN, TBC1D31, PERP, EXOC7, PARD6B,
MYH14, SLC25A37, SLCO5A1, CLSTN3, SARAF, HEATR1, IFT46, PPP6R1, RNF138, COL19A1, PPP1R15B, MRPS15, GALNT5, TSR1, AHDC1, MARCKS, MYD88, NECTIN1, ZKSCAN5, GAK, ALKBH1, ATG4A, TUBA4B, DGKH, PLCD1,
CEMIP2, DOK3, PDE3B, B4GALT6, NUAK2, NKX3-1, LTBP2, FEN1, KIAA0513, ARHGAP24, MED14, PLIN3, H2AX, CCNF, MRPL48, BTBD7, ENSG00000248751, SLC31A1, MANEA, CCL5, NFKB1, CHST3, ZSWIM3, TMEM120B, MYT1,
PHIP, FCGR2B, NEK4, LGR4, PMF1-BGLAP, LDLRAD3, HNRNPA3, FEM1C, LRR1, LIG3, SETDB1, CYTH1, AP1G1, ESRP2, PHACTR4, SCFD1, RUMY1, ZNF503, YIPF4, RBBP7, ZNF395, MSL1, CDK1, SNRNP27, KANSL3,
PPARGC1B, RPUSD1, TRIM32, PREPL, NFATC3, MKLN1, ARL4C, MMS22L, SETD1B, DDX5, HSPG2, AQR, DYNLRB1, MORC3, DSP, CERS6, SERINC5, DDX54, PHF20, FOXJ3, SPATA13, UBE2W, TAF15, MFGE8, NDRG1,
MIEF1, HCN4, POLE3, PYCR1, BRIX1, SLAMF6, VHL, UBASH3B, NDRG4, DDHD2, LPGAT1, ORAI3, PGAP6, PROSER2, TP73, DIDO1, AP3D1, COL6A1, ARHGEF17, MED18, SSH3, DDB1, DLGAP2, PLOD2, SNIP1,
GRINA, MOB1A, ATP2B2, MAPK14, CNOT1, H2BC12L, ZNF726, AMDHD2, ATP6V0A2, FUCA1, ANKIB1, H2AC17, CBLL1, GGA3, DEDD2, ZNF195, PPP1R18, S1PR2, BZW1, ZDHHC4, TMEM50B, CIP2A, FOXP2, ANGEL1, CD276,
KDM7A, FBXO42, TPGS2, POLR2D, TWNK, KALRN, TSC1, PCNX3, DCP1B, CDC42BPA, PKD1, CEBPZ, AMOTL2, SCYL1, GRPEL2, ENSG00000262660, BSG, KLC1, PHF20L1, GADD45B, HECTD4, BHLHE40, COPS3, EPHA7, CNTF,
SKIL, ESPL1, VPS26A, POGZ, NOP14, SLC7A1, ST14, THAP4, ABCF3, NKIRAS2, FRYL, CDCA5, ITPRIPL2, PNMA1, VPS53, TXNDC11, PITPNM2, ALG9, BMP2, GATM, MOAP1, CMYA5, JADE1, MAP1LC3B2, HSPH1,
GAB2, ZNF429, RPL13A, OTUD5, HASPIN, PMEPA1, ARHGAP5, CSTF2T, CHMP3, ZNF592, ZNF639, SQSTM1, MAPK13, CERS2, ACYP2, BLOC1S3, BHLHE22, SOCS7, TP53INP1, AKIRIN2, GOLGA4, PDZD8, WASF1, SLC22A23, CARMIL1,
ZNF101, TNK1, WWTR1, BRD1, TNIK, OGFOD2, DR1, CCDC117, FITM2, CDCA4, H2BC13, TCEAL9, PRNP, PIGV, H3C7, SEC11A, BAZ2A, NLN, MARS2, GRIN2D, MEX3A, CEP192, GPR156, EVA1B, PAN3,
SLC35H1, BCL2L11, REXO1, ZNF200, ATP13A3, SSH1, PUF60, ZCCHC17, TAF3, FOXO1, ZNF385A, SLC2A1, HIP1R, LTA4H, UQCRFS1, HELB, STAT2, GLT8D1, PSMD13, DIS3, YY1, ERAL1, MAPK8, RITA1, WWP1,
TBL3, VDR, ERBB2, ATP2A3, STRN4, SEC63, SMG8, FURIN, SDE2, RHOH, SLC4A11, FBXL8, PLD2, PTGES3L-AARSD1, RXFP1, LMX1B, UGDH, UTP3, CSNK1E, PRRC1, NR1I3, MYO5A, MARCHF7, CSPP1, USP37,
PDPR, SRPX2, GALC, PATZ1, ARL6IP5, NEK6, TIMP2, AHCTF1, NPAT, DMWD, PEX19, TMED4, LEPROT, SERINC3, COL6A2, RBSN, HSPA4L, SLC33A2, RESF1, TMEM39B, DPM2, VPS4B, YTHDF3, TMED7-TICAM2, PTCH2,
TRIM28, AURKB, ATP10D, JAG2, LRCH3, PTBP1, TMOD3, RBM23, SACK1F, ARID1A, PARP1, ZNF813, WDR36, SGPL1, SFMBT1, MTO1, PSTPIP2, NAV1, TUBB1, MBD6, GEMIN5, SLC12A9, SPPL3, PDE12, IGSF9,
ZNF451, ARFGAP1, NDUFC2, C1orf52, TEP1, SPHK1, AGAP2, GNB1, FGFR1, PITRM1, AGGF1, MAP3K2, KDM1A, WDR35, GPATCH8, NCAPH2, PRPF8, LRP8, KLK10, FBXO33, ZNF142, TSPAN12, KSR1, MST1R, DECR2,
MPDZ, PARS2, KLHL15, VMP1, RNPEP, CSDE1, PRMT5, JAZF1, JCAD, CTBP2, RGS2, NACC1, FDFT1, LMBRD2, CISH, ZNF865, CYCS, RPRD2, CCND3, ZNF92, PEAK1, POLR1D, SMARCC1, TBL1X, FHOD3,
MTNAP1, MRM2, GID4, SETD2, TLE3, UNC5B, COQ8A, UBE2L6, PDK2, TMEM185B, ZFAND5, NLK, LTN1, PARP12, FMNL3, CSNK2A3, MAVS, TRAPPC3, GHITM, TMT1B, DPY19L3, SLC35C1, DOHH, PCNA, LIPH,
ACACA, AQP3, NDUFA10, RAB3D, PAK6, THAP7, FNDC3B, SUGP1, LAMP3, ATXN7L1, PSMD7, VAC14, RHOU, CHST12, TMEM254, MAT2A, ZNF217, DMAC2, AVL9, ATG4D, ORC4, OBI1, GRK2, CACNA2D2, ZBTB35,
INAVA, MAD2L1BP, SERTAD3, DBN1, RAB22A, GET4, UBTF, PRKCD, RNF216, TROAP, MAPK8IP3, UBQLN4, E2F2, DSEL, MIF4GD, TRIM44, ADGRF1, NCBP2, SH3BP2, CTSB, VPS13C, CLN3, MRPL50, ATMIN, RAB5B,
NR5A2, TOPBP1, CHERP, SLC43A1, MAP3K9, GPALPP1, MGAT1, SPRED2, ZBTB43, GDI2, PRKAR1A, DDX17, PIGO, RNF114, COMMD5, TJP1, MACIR, CHST10, NTSR1, HDAC7, BRINP2, ZNF43, CNNM2, CEP170, OXSR1,
TMEM131L, BRPF1, SACK1A, DNTTIP2, ADGRL1, DNAH14, DIS3L, ZNF595, PSMD5, GFI1, FKBP4, SNN, RPL22, LDHA, PPP1R12B, SNRPD2, SNX4, FMNL2, RAB3GAP1, RETSAT, ZCCHC24, TRAPPC12, SP1, NDUFB10, CMTM6,
CDT1, ALG1, P2RY6, KMT5B, SNX7, PSD3, TBC1D5, CHD4, WDR33, PXDN, ARID2, ERGIC3, PRG2, MAPK3, CPNE1, SF3B6, ALDH9A1, AGFG1, RBM4, NARF, RUSC1, ATP6V1B2, BET1L, ZNF737, G2E3,
DIMT1, OST4, SACS, PBX1, P2RY11, GPT2, RND1, ILRUN, WDR81, TOGARAM1, NDUFAB1, PARP8, AKT1, SRSF3, KPNA4, SUSD2, OSBP, RAD54L2, EPB41, PKP1, CYB5B, CXorf38, RC3H2, NIPAL1, MAST3,
LPCAT4, PER1, ZC3H13, PDCD2, KHDC4, ZNF850, ETFRF1, CNOT6L, ANXA11, POLR1A, NOL11, SNX31, COX14

Targets supported by PAR-CLIP, qCLASH (23):
- MT-ND2 (mitochondrially encoded NADH dehydrogenase 2)
- SLC7A5 (solute carrier family 7 member 5)
- SEC16A (SEC16 homolog A, endoplasmic reticulum export factor)
- POLE (DNA polymerase epsilon, catalytic subunit)
- FOSL1 (FOS like 1, AP-1 transcription factor subunit)
- HIGD2A (HIG1 hypoxia inducible domain family member 2A)
- TPT1 (tumor protein, translationally-controlled 1)
- SRGAP1 (SLIT-ROBO Rho GTPase activating protein 1)
- SELENOS (selenoprotein S)
- MT-ND4L (mitochondrially encoded NADH 4L dehydrogenase)
- MT-ND1 (mitochondrially encoded NADH dehydrogenase 1)
- NEDD4L (NEDD4 like E3 ubiquitin protein ligase)
- THBS1 (thrombospondin 1)
- MT-CO2 (mitochondrially encoded cytochrome c oxidase II)
- KLF2 (KLF transcription factor 2)
- SCD (stearoyl-CoA desaturase)
- MT-CO3 (mitochondrially encoded cytochrome c oxidase III)
- MT-ATP6 (mitochondrially encoded ATP synthase 6)
- MT-ND5 (mitochondrially encoded NADH dehydrogenase 5)
- ZFP36 (ZFP36 zinc finger CCCH-type)
- MTMR12 (myotubularin related protein 12)
- GUF1 (GTP binding elongation factor GUF1)
- CCDC137 (coiled-coil domain containing 137)

Targets supported by qCLASH (19):
- ENSG00000285238
- APOBEC3F (apolipoprotein B mRNA editing enzyme catalytic subunit 3F)
- ZNF585B (zinc finger protein 585B)
- ARF6 (ARF GTPase 6)
- CEACAM6 (CEA cell adhesion molecule 6)
- H2BC12 (H2B clustered histone 12)
- RPL41 (ribosomal protein L41)
- F8A3 (coagulation factor VIII associated 3)
- MT-ND3 (mitochondrially encoded NADH dehydrogenase 3)
- TUG1 (taurine up-regulated 1)
- TXNDC5 (thioredoxin domain containing 5)
- RCHY1 (ring finger and CHY zinc finger domain containing 1)
- RGPD5 (RANBP2 like and GRIP domain containing 5)
- NHP2 (NHP2 ribonucleoprotein)
- FBXO7 (F-box protein 7)
- LRBA (LPS responsive beige-like anchor protein)
- GNAI3 (G protein subunit alpha i3)
- NOS1AP (nitric oxide synthase 1 adaptor protein)
- SRGAP2C (SLIT-ROBO Rho GTPase activating protein 2C)
